abnormality of nervous system physiology
Homo sapiens, Harmonizome dataset HPO Gene-Disease Associations

A functional anomaly of the nervous system. (Human Phenotype Ontology, HP_0012638)

Link: http://compbio.charite.de/hpoweb/showterm?id=HP:0012638
Set type: phenotype
Association: gene-phenotype associations by mapping disease genes to disease phenotypes
Measurement: association by data aggregation

Genes (1928):
A2ML1, AAAS, AARS1, AARS2, AASS, ABAT, ABCA1, ABCA12, ABCA4, ABCA5, ABCB7, ABCC6, ABCC8, ABCC9, ABCD1, ABCD3, ABCD4, ABHD12, ABHD5, ACAD9, ACADM, ACADS, ACADSB, ACADVL, ACAN,
ACAT1, ACAT2, ACO2, ACOX1, ACP2, ACSF3, ACSL4, ACTA1, ACTA2, ACTB, ACTG1, ACTG2, ACVR1, ACVRL1, ACY1, ADA2, ADAM9, ADAMTS10, ADAMTS13, ADAMTS2, ADAMTSL2, ADAR, ADAT3, ADCY5, ADCY6,
ADGRG1, ADGRV1, ADK, ADNP, ADRA2B, ADSL, AFF2, AFG3L2, AGA, AGGF1, AGK, AGL, AGPAT2, AGRN, AGTR2, AHCY, AHDC1, AHI1, AIFM1, AIMP1, AIP, AIPL1, AIRE, AKT1, AKT2,
AKT3, ALAD, ALDH18A1, ALDH3A2, ALDH4A1, ALDH5A1, ALDH7A1, ALDOA, ALDOB, ALG1, ALG11, ALG12, ALG13, ALG2, ALG3, ALG6, ALG9, ALMS1, ALOX12B, ALPL, ALS2, ALX1, ALX3, ALX4, AMACR,
AMER1, AMMECR1, AMN, AMPD2, AMT, ANG, ANK1, ANK3, ANKH, ANKRD11, ANO10, ANO3, ANOS1, ANTXR1, AP1S1, AP1S2, AP3B1, AP4B1, AP4E1, AP4M1, AP4S1, AP5Z1, APOA1, APOB, APOE,
APP, APTX, AQP2, AR, ARFGEF2, ARG1, ARHGAP31, ARHGEF10, ARHGEF6, ARHGEF9, ARID1A, ARID1B, ARL13B, ARL2BP, ARL6, ARMC5, ARNT2, ARSA, ARSL, ARVCF, ARX, ASAH1, ASCL1, ASL, ASNS,
ASPA, ASPM, ASPNAT, ASS1, ASXL1, ATCAY, ATIC, ATL1, ATL3, ATM, ATN1, ATP10A, ATP13A2, ATP1A2, ATP1A3, ATP2A2, ATP2B3, ATP5F1A, ATP5F1E, ATP6AP2, ATP6V0A2, ATP7A, ATP7B, ATP8A2, ATPAF2,
ATR, ATRIP, ATRX, ATXN1, ATXN10, ATXN2, ATXN3, ATXN7, ATXN8, ATXN8OS, AUH, AVP, AVPR2, B3GALNT2, B3GALT6, B3GAT3, B3GLCT, B3GNT1, B4GALNT1, B4GALT1, B4GALT7, B9D1, BAG3, BAZ1B, BBIP1,
BBS1, BBS10, BBS12, BBS2, BBS4, BBS5, BBS7, BBS9, BCAP31, BCKDHA, BCKDHB, BCKDK, BCOR, BCR, BCS1L, BDNF, BEAN1, BEST1, BICD2, BIN1, BLM, BMP1, BMP15, BMP2, BMP4,
BMPER, BOLA3, BRAF, BRAT1, BRCA2, BRIP1, BRWD3, BSCL2, BSND, BTD, BTK, BUB1, BUB1B, BUB3, C12orf57, C19orf12, C2CD3, C4A, C9orf72, CA2, CA4, CA5A, CA8, CACNA1A, CACNA1D,
CACNA1F, CACNA1S, CACNA2D4, CACNB4, CACNG2, CAMKMT, CAMTA1, CANT1, CAPN3, CARD9, CASK, CASQ2, CASR, CAV1, CAVIN1, CBL, CBS, CC2D1A, CC2D2A, CCBE1, CCDC22, CCDC78, CCDC88C, CCM2, CCN6,
CCND2, CCNQ, CCT5, CD59, CD96, CDC6, CDH15, CDH23, CDHR1, CDK4, CDK5RAP2, CDKL5, CDKN1C, CDKN2A, CDKN2B, CDKN2D, CDON, CDT1, CEP126, CEP135, CEP152, CEP164, CEP290, CEP41, CEP57,
CEP63, CEP83, CERKL, CFAP418, CFL2, CHAT, CHCHD10, CHD2, CHD7, CHKB, CHL1, CHMP1A, CHMP2B, CHN1, CHRM3, CHRNA1, CHRNA2, CHRNA4, CHRNA7, CHRNB1, CHRND, CHRNE, CHRNG, CHST14, CHST3,
CHST6, CIB2, CISD2, CLCF1, CLCN1, CLCN2, CLCN7, CLCNKA, CLCNKB, CLDN16, CLEC7A, CLIC2, CLIP2, CLMP, CLN3, CLN5, CLN6, CLN8, CLP1, CLPP, CLRN1, CNGA1, CNGA3, CNGB1, CNGB3,
CNNM4, CNTN1, CNTN2, CNTN4, CNTNAP1, CNTNAP2, COA5, COASY, COG1, COG4, COG5, COG6, COG8, COL10A1, COL11A2, COL18A1, COL1A1, COL1A2, COL2A1, COL3A1, COL4A1, COL4A2, COL6A1, COL6A2, COL6A3,
COL7A1, COL9A1, COL9A2, COL9A3, COLEC11, COLQ, COMP, COMT, COQ2, COQ6, COQ8A, COQ9, CORO1A, COX10, COX14, COX15, COX20, COX4I2, COX6B1, COX7B, CP, CPA6, CPAP, CPLANE1, CPOX,
CPS1, CPT1A, CPT2, CRADD, CRB1, CRBN, CREBBP, CRH, CRKL, CRLF1, CRPPA, CRX, CRYAB, CRYGC, CSF1R, CSPP1, CST3, CSTB, CTC1, CTCF, CTDP1, CTLA4, CTNNB1, CTNND2, CTNS,
CTSA, CTSD, CTSF, CTSH, CTSK, CUBN, CUL4B, CYB5R3, CYFIP1, CYP24A1, CYP27A1, CYP27B1, CYP2R1, CYP2U1, CYP4F22, CYP7B1, D2HGDH, DAG1, DARS1, DARS2, DBH, DBT, DCAF17, DCAF8, DCC,
DCHS1, DCTN1, DCX, DDB2, DDC, DDHD1, DDHD2, DDOST, DDR2, DDX11, DDX59, DEAF1, DEPDC5, DES, DGUOK, DHCR24, DHCR7, DHDDS, DHFR, DHTKD1, DIAPH3, DIP2B, DIS3L2, DISC2, DKC1,
DKK1, DLAT, DLD, DLG3, DLL3, DMD, DMPK, DNA2, DNAI1, DNAJB2, DNAJB6, DNAJC19, DNAJC5, DNAJC6, DNASE1L3, DNM1L, DNM2, DNMT1, DNMT3A, DNMT3B, DOCK6, DOCK7, DOCK8, DOK7, DOLK,
DPAGT1, DPM1, DPM2, DPM3, DPYD, DPYS, DRD2, DRD5, DSE, DSG4, DST, DUOX2, DUOXA2, DUSP6, DYM, DYNC1H1, DYNC2I2, DYRK1A, DYSF, EARS2, EBP, ECE1, ECM1, EDA, EDN3,
EDNRA, EDNRB, EEF2, EFNB1, EFTUD2, EGF, EGR2, EHMT1, EIF2AK3, EIF2B1, EIF2B2, EIF2B3, EIF2B4, EIF2B5, EIF4A3, EIF4G1, ELAC2, ELN, ELOVL4, ELOVL5, ELP1, EMD, EMG1, EMX2, ENG,
EOGT, EP300, EPB41L1, EPG5, EPHX1, EPM2A, EPOR, ERBB3, ERBB4, ERCC1, ERCC2, ERCC3, ERCC4, ERCC5, ERCC6, ERCC8, ERF, ERLIN2, ERMARD, ESCO2, ETFA, ETFB, ETFDH, ETHE1, EVC,
EVC2, EXOSC3, EXT1, EXT2, EYA1, EYS, EZH2, FA2H, FADD, FAH, FAM111A, FAM161A, FAM20A, FANCA, FANCB, FANCC, FANCD2, FANCE, FANCF, FANCG, FANCI, FANCL, FANCM, FARS2, FASTKD2,
FAT4, FBN1, FBN2, FBP1, FBXL4, FBXO38, FBXO7, FEZF1, FGD1, FGD4, FGF14, FGF17, FGF23, FGF3, FGF8, FGFR1, FGFR2, FGFR3, FH, FHL1, FIG4, FKBP10, FKBP14, FKRP, FKTN,
FLI1, FLII, FLNA, FLNB, FLNC, FLRT3, FLVCR1, FMO3, FMR1, FNBP4, FOLR1, FOS, FOXC2, FOXE1, FOXG1, FOXI1, FOXP1, FOXP2, FOXRED1, FRAS1, FREM2, FSCN2, FSHR, FTCD, FTL,
FTO, FTSJ1, FUCA1, FUS, FUZ, FXN, FXYD2, G6PC3, GAA, GABRA1, GABRB3, GABRD, GABRG2, GAD1, GALC, GALE, GALK1, GALT, GAMT, GAN, GARS1, GATA1, GATA2, GATA3, GATA4,
GATA6, GATM, GBA1, GBA2, GBE1, GCDH, GCH1, GCK, GCM2, GCSH, GDAP1, GDF2, GDF3, GDF5, GDF6, GDI1, GDNF, GFAP, GFER, GFM1, GFPT1, GHR, GIGYF2, GJA1, GJB1,
GJB2, GJB3, GJB4, GJB6, GJC2, GK, GLA, GLB1, GLDC, GLI2, GLI3, GLRA1, GLRB, GLUD1, GLUL, GLYCTK, GM2A, GMPPA, GMPPB, GNA11, GNAI3, GNAL, GNAO1, GNAQ, GNAS,
GNAT2, GNB4, GNE, GNPAT, GNPTAB, GNPTG, GNRH1, GNS, GORAB, GOSR2, GP1BB, GPC3, GPC4, GPC6, GPHN, GPI, GPR143, GPSM2, GRIA3, GRIK2, GRIN1, GRIN2A, GRIN2B, GRIP1, GRM1,
GRN, GSN, GSS, GTF2H5, GTF2I, GTF2IRD1, GUCA1A, GUCA1B, GUCY1A1, GUCY2D, GUSB, GYS1, GYS2, H19, HACD1, HADH, HADHA, HADHB, HARS1, HARS2, HAX1, HBA1, HBA2, HBB, HCCS,
HCFC1, HCN1, HCRT, HDAC4, HDAC6, HDAC8, HEPACAM, HERC2, HES7, HESX1, HEXA, HEXB, HFE, HGSNAT, HHAT, HIC1, HINT1, HIRA, HK1, HLA-B, HLA-DPB1, HLA-DQB1, HLA-DRB1, HLCS, HMBS,
HMGA2, HMGB3, HMGCL, HMGCS2, HNF1B, HOXA1, HPD, HPGD, HPRT1, HRAS, HS6ST1, HSD17B10, HSD17B4, HSPB1, HSPB3, HSPB8, HSPD1, HSPG2, HTRA1, HTRA2, HTT, HUWE1, HYCC1, IBA57, IDH1,
IDH2, IDH3B, IDS, IDUA, IER3IP1, IFIH1, IFT140, IFT172, IFT27, IGBP1, IGF1, IGF1R, IGF2, IGHMBP2, IKBKG, IL10, IL12B, IL12RB2, IL17F, IL17RA, IL17RD, IL1RAPL1, IL23R, IMPDH1, IMPG2,
INF2, INPP5E, INS, INSR, INVS, IQCB1, IQSEC2, IRF6, IRX5, ITCH, ITGA7, ITM2B, ITPR1, IVD, IYD, JAG1, JAK2, JAM3, JPH3, KANK1, KANSL1, KARS1, KAT6B, KBTBD13, KCNA1,
KCNAB2, KCNC3, KCND3, KCNE5, KCNJ1, KCNJ10, KCNJ11, KCNJ13, KCNJ2, KCNJ5, KCNJ8, KCNK9, KCNMA1, KCNQ1OT1, KCNQ2, KCNQ3, KCNT1, KCNV2, KCTD7, KDM5C, KDM6A, KIF11, KIF1A, KIF1B, KIF1C,
KIF22, KIF2A, KIF4A, KIF5A, KIF5C, KIF7, KIFBP, KIRREL3, KISS1, KISS1R, KIT, KIZ, KLHL41, KLHL7, KLLN, KMT2A, KMT2D, KNL1, KPTN, KRAS, KRIT1, KRT14, KRT16, KRT17, KRT18,
KRT5, KRT6A, KRT6B, KRT8, KRT81, KRT83, KRT86, L1CAM, L2HGDH, LAMA1, LAMA2, LAMB1, LAMB2, LAMC3, LAMP2, LARGE1, LARP7, LARS2, LBR, LCA5, LDB3, LDHA, LEMD3, LEP, LEPR,
LETM1, LFNG, LGI1, LHCGR, LHX1, LHX3, LHX4, LIAS, LIFR, LIG4, LIMK1, LINS1, LIPA, LIPN, LITAF, LMBRD1, LMNA, LMNB1, LMNB2, LORICRIN, LPIN1, LPIN2, LRAT, LRMDA, LRP2,
LRP5, LRPPRC, LRRK2, LRSAM1, LTBP2, LTC4S, LYRM7, LYST, LZTFL1, MAFB, MAGEL2, MAGT1, MAK, MAMLD1, MAN1B1, MAN2B1, MANBA, MAOA, MAP2K1, MAP2K2, MAPK1, MAPT, MARS2, MASP1, MAT1A,
MATN3, MATR3, MBD5, MBTPS2, MC1R, MC2R, MCCC1, MCCC2, MCOLN1, MCPH1, MECP2, MED12, MED17, MED23, MED25, MEF2C, MEFV, MEGF10, MEIS2, MEOX1, MERTK, MESP2, METTL23, MFN2, MFSD8,
MGAT2, MGME1, MGP, MID1, MID2, MIPOL1, MIR17HG, MITF, MKKS, MKS1, MLC1, MLH1, MLX, MLYCD, MMAA, MMAB, MMACHC, MMADHC, MMP13, MMP2, MMUT, MNX1, MOCS1, MOCS2, MOG,
MOGS, MPC1, MPDU1, MPDZ, MPL, MPLKIP, MPST, MPV17, MPZ, MRE11, MRPL3, MRPS16, MRPS22, MSH2, MSH6, MSX2, MT-ATP8, MT-CO1, MT-CO2, MT-CO3, MT-CYB, MT-ND1, MT-ND2, MT-ND4, MT-ND5,
MT-ND6, MT-TE, MT-TF, MT-TH, MT-TK, MT-TL1, MT-TP, MT-TQ, MT-TS1, MT-TS2, MT-TW, MTFMT, MTHFR, MTM1, MTMR2, MTO1, MTPAP, MTR, MTRFR, MTRR, MTTP, MUSK, MVK, MYCN, MYD88,
MYH14, MYH3, MYH7, MYH8, MYL2, MYO5A, MYO7A, MYOT, NAA10, NAGA, NAGLU, NAGS, NALCN, NBN, NDE1, NDN, NDP, NDRG1, NDUFA1, NDUFA10, NDUFA11, NDUFA12, NDUFA2, NDUFA9, NDUFAF1,
NDUFAF2, NDUFAF3, NDUFAF4, NDUFAF5, NDUFAF6, NDUFB3, NDUFB9, NDUFS1, NDUFS2, NDUFS3, NDUFS4, NDUFS6, NDUFS7, NDUFS8, NDUFV1, NDUFV2, NEB, NECAP1, NECTIN1, NEFL, NEK2, NELFA, NEU1, NEXMIF, NF1,
NF2, NFIX, NFKB2, NFU1, NGF, NGLY1, NHLRC1, NHP2, NHS, NIN, NIPA1, NIPAL4, NIPBL, NKX2-1, NKX2-5, NLGN4X, NLRP12, NLRP3, NME1, NMNAT1, NOD2, NOG, NOL3, NOP10, NOP56,
NOTCH1, NOTCH2, NOTCH3, NPC1, NPC2, NPHP1, NPHP3, NPHP4, NR2E3, NR2F1, NR3C1, NR4A2, NR5A1, NRAS, NRL, NRTN, NRXN1, NSD1, NSD2, NSDHL, NSMF, NSUN2, NT5C2, NTNG1, NTRK1,
NTRK2, NUBPL, NUP62, OCA2, OCLN, OCRL, OFD1, OGDH, OPA1, OPA3, OPHN1, OPN1LW, OPN1MW, OPTN, ORAI1, ORC1, ORC4, ORC6, OTC, OTOF, OTX2, P2RY11, P3H1, PABPN1, PAFAH1B1,
PAH, PAK3, PALB2, PANK2, PARK7, PAX1, PAX2, PAX3, PAX6, PAX8, PC, PCARE, PCBD1, PCCA, PCCB, PCDH15, PCDH19, PCK1, PCNA, PCNT, PCYT1A, PDCD10, PDE11A, PDE4D, PDE6A,
PDE6B, PDE6C, PDE6D, PDE6G, PDE6H, PDE8B, PDGFB, PDGFRA, PDGFRB, PDHA1, PDHX, PDK3, PDP1, PDSS1, PDSS2, PDYN, PDZD7, PEPD, PER2, PET100, PEX1, PEX10, PEX11B, PEX12, PEX13,
PEX14, PEX16, PEX19, PEX2, PEX26, PEX3, PEX5, PEX6, PEX7, PFN1, PGAP1, PGAP2, PGAP3, PGK1, PGM1, PGM3, PHF21A, PHF6, PHF8, PHGDH, PHKA2, PHKG2, PHOX2B, PHYH, PIEZO2,
PIGA, PIGL, PIGM, PIGN, PIGO, PIGT, PIGV, PIK3CA, PIK3R1, PIK3R2, PIK3R5, PIKFYVE, PINK1, PITPNM3, PLA2G6, PLCB1, PLCD1, PLEC, PLEKHG5, PLOD1, PLOD3, PLP1, PMM2, PMP22, PMS2,
PNKD, PNKP, PNP, PNPLA2, PNPLA6, PNPO, PNPT1, POC1A, POC1B, POLA1, POLG, POLG2, POLH, POLR1C, POLR1D, POLR3A, POLR3B, POMC, POMGNT1, POMGNT2, POMK, POMT1, POMT2, PORCN, POT1,
POU1F1, PPM1B, PPOX, PPP2R2B, PPT1, PQBP1, PRCD, PRDM16, PRDM5, PREPL, PRF1, PRICKLE1, PRICKLE2, PRKACA, PRKAR1A, PRKCG, PRKN, PRKRA, PRNP, PROC, PRODH, PROK2, PROKR2, PROM1, PROP1,
PRPF3, PRPF31, PRPF4, PRPF6, PRPF8, PRPH2, PRPS1, PRRT2, PRSS12, PRTN3, PRX, PSAP, PSAT1, PSEN1, PSEN2, PSMB8, PSMC3IP, PSPH, PTCH1, PTCH2, PTCHD1, PTDSS1, PTEN, PTF1A, PTH,
PTH1R, PTPN11, PTPN22, PTPRQ, PTS, PUF60, PUS1, PYCR1, QARS, QDPR, RAB18, RAB23, RAB27A, RAB28, RAB39B, RAB3GAP1, RAB3GAP2, RAB40AL, RAB7A, RAD21, RAD50, RAD51C, RAF1, RAI1, RANBP2,
RAPSN, RARB, RARS2, RASA1, RAX2, RB1, RBBP8, RBM10, RBM28, RBM8A, RBP3, RBPJ, RD3, RDH12, RECQL4, REEP1, REEP2, RET, RETREG1, RFC2, RFT1, RGR, RGS9, RGS9BP, RHO,
RIMS1, RIPK4, RIT1, RLBP1, RMND1, RMRP, RNASEH2A, RNASEH2B, RNASEH2C, RNASET2, RNF168, RNF170, RNF213, RNF216, RNU4ATAC, ROBO3, ROGDI, ROM1, ROR2, RP1, RP2, RP9, RPE65, RPGR, RPGRIP1,
RPGRIP1L, RPIA, RPL11, RPL15, RPL26, RPL35A, RPL5, RPS10, RPS17, RPS19, RPS24, RPS26, RPS29, RPS6KA3, RPS7, RRM2B, RTEL1, RTN2, RTTN, RUBCN, RXYLT1, RYR1, RYR2, SACS, SAG,
SALL1, SAMHD1, SAR1B, SAT1, SATB2, SBDS, SBF1, SBF2, SC5D, SCARB2, SCN11A, SCN1A, SCN1B, SCN2A, SCN4A, SCN8A, SCN9A, SCO2, SCP2, SDCCAG8, SDHA, SDHAF1, SDHB, SDHC, SDHD,
SEC23A, SELENON, SEMA3A, SEMA3E, SEMA4A, SEMA5A, SEPSECS, SEPTIN9, SERAC1, SERPINA7, SERPINI1, SETBP1, SETD5, SETX, SF3B4, SFXN4, SGCA, SGCD, SGCE, SGSH, SH2B1, SH2B3, SH2D1A, SH3TC2, SHANK3,
SHH, SHOC2, SHROOM4, SIGMAR1, SIL1, SIM1, SIX3, SIX6, SKI, SKIC3, SLC12A1, SLC12A3, SLC12A6, SLC13A5, SLC16A1, SLC16A2, SLC17A5, SLC19A2, SLC19A3, SLC1A1, SLC1A3, SLC20A2, SLC22A5, SLC24A5, SLC25A1,
SLC25A12, SLC25A13, SLC25A15, SLC25A19, SLC25A20, SLC25A22, SLC25A4, SLC26A4, SLC29A3, SLC2A1, SLC2A10, SLC2A2, SLC2A3, SLC30A10, SLC33A1, SLC34A3, SLC35A2, SLC35A3, SLC35C1, SLC36A2, SLC39A13, SLC39A4, SLC3A1, SLC45A2, SLC46A1,
SLC4A1, SLC4A4, SLC52A2, SLC52A3, SLC5A2, SLC5A5, SLC5A7, SLC6A19, SLC6A20, SLC6A3, SLC6A5, SLC6A8, SLC7A14, SLC7A7, SLC9A6, SLCO2A1, SLITRK1, SLITRK6, SLX4, SMAD4, SMARCA2, SMARCA4, SMARCAL1, SMARCB1, SMARCE1,
SMC1A, SMC3, SMN1, SMOC1, SMPD1, SMS, SNAI2, SNAP29, SNCA, SNCB, SNIP1, SNRNP200, SNRPN, SNX10, SNX3, SOBP, SOD1, SOS1, SOST, SOX10, SOX11, SOX2, SOX3, SOX9, SP7,
SPART, SPAST, SPATA7, SPEG, SPG11, SPG21, SPG7, SPINK5, SPR, SPRED1, SPRY4, SPTAN1, SPTBN2, SPTLC1, SQSTM1, SRCAP, SRD5A3, SRPX2, ST14, ST3GAL3, ST3GAL5, STAC3, STAMBP, STAT1, STAT4,
STIL, STIM1, STRA6, STRADA, STS, STT3A, STT3B, STUB1, STX11, STXBP1, SUCLA2, SUCLG1, SUFU, SUMF1, SUOX, SURF1, SYN1, SYNE1, SYNGAP1, SYNJ1, SYP, SYT14, SZT2, TAC3, TACO1,
TACR3, TACSTD2, TAF1, TAF2, TAFAZZIN, TARDBP, TARS2, TAT, TBC1D20, TBC1D24, TBC1D7, TBCE, TBL2, TBP, TBX1, TBX2, TBX4, TBXAS1, TCAP, TCF12, TCF4, TCIRG1, TCN2, TCOF1, TCTN1,
TCTN2, TCTN3, TDP1, TECPR2, TECR, TERC, TERT, TET2, TFAP2A, TFAP2B, TFG, TG, TGFB1, TGFB3, TGFBI, TGFBR1, TGFBR2, TGM1, TGM6, TH, THAP1, THOC6, THPO, THRA, THRB,
TIA1, TIMM8A, TINF2, TK2, TLR4, TMCO1, TMEM138, TMEM165, TMEM216, TMEM231, TMEM237, TMEM67, TMEM70, TMLHE, TNF, TNFRSF11A, TNFRSF1A, TNFSF11, TNFSF4, TNNT1, TNXB, TOPORS, TOR1A, TP53, TP63,
TPI1, TPK1, TPM2, TPM3, TPO, TPP1, TPRN, TRAF3IP2, TRAPPC11, TRAPPC9, TREM2, TREX1, TRH, TRHR, TRIM2, TRIM32, TRIM37, TRMT10A, TRPA1, TRPM6, TRPS1, TRPV3, TRPV4, TSC1, TSC2,
TSEN2, TSEN34, TSEN54, TSFM, TSHB, TSHR, TSPAN7, TSPYL1, TTBK2, TTC19, TTC8, TTI2, TTN, TTPA, TTR, TUB, TUBA1A, TUBA8, TUBB, TUBB2A, TUBB2B, TUBB3, TUBB4A, TUBG1, TUBGCP6,
TUFM, TULP1, TUSC3, TWIST1, TWNK, TYMP, TYR, TYROBP, UBA1, UBB, UBE2A, UBE3A, UBE3B, UBQLN2, UBR1, UCHL1, UFD1, UGT1A1, UMPS, UNC119, UPB1, UPF3B, UQCC2, UQCRQ, UROC1,
UROD, UROS, USB1, USH1C, USH1G, USH2A, USP9X, VAMP1, VANGL1, VAPB, VARS2, VAX1, VCP, VDR, VHL, VIPAS39, VLDLR, VPS13A, VPS13B, VPS33B, VPS35, VPS37A, VPS45, VPS53, VRK1,
VTI1A, WAS, WASHC4, WASHC5, WDPCP, WDR11, WDR45, WDR62, WDR81, WFS1, WHRN, WIPF1, WNK1, WNT1, WNT10A, WNT3, WNT3A, WNT5A, WRAP53, WT1, WWOX, XK, XPA, XPC, XPNPEP3,
XYLT1, YAP1, YARS2, YWHAE, ZBTB16, ZBTB18, ZBTB20, ZBTB24, ZC4H2, ZDHHC15, ZDHHC9, ZEB2, ZFP90, ZFYVE26, ZFYVE27, ZIC2, ZMPSTE24, ZNF335, ZNF365, ZNF41, ZNF423, ZNF469, ZNF513, ZNF592, ZNF674,
ZNF711, ZNF81, ZSWIM6
